Phenotype: retina outer nuclear layer degeneration
Species: Mus musculus
Database: Mouse Genome Informatics, Mammalian Phenotype annotations of single-gene genotypes
Description: a retrogressive impairment or destruction of the retinal layer that contains the nuclei and cell bodies of rods and cones
Identifier: MP:0008518
Synonyms: retina ONL degeneration; retinal ONL degeneration; retinal outer nuclear layer degeneration
Parent terms: is a abnormal retina outer nuclear layer morphology

Genes whose perturbation gives this phenotype (50):
- Cct2 (chaperonin containing TCP1 subunit 2): Cct2<em2Tiwata>/Cct2<em2Tiwata> PMID:38830954
- Bbs7 (Bardet-Biedl syndrome 7): Bbs7<tm1Vcs>/Bbs7<tm1Vcs> PMID:23572516
- Atf6 (activating transcription factor 6): Atf6<tm1.1Rjk>/Atf6<tm1.1Rjk> PMID:26029869
- Nr2e3 (nuclear receptor subfamily 2, group E, member 3): Nr2e3<rd7>/Nr2e3<rd7> PMID:18763016
- Rho (rhodopsin): Rho<tm1Jlem>/Rho<tm1Jlem> PMID:9892703; Rho<R3>/Rho<+> PMID:19741247; Rho<R3>/Rho<tm1Jlem> PMID:19741247; 3 more
- Bbs2 (Bardet-Biedl syndrome 2): Bbs2<tm1.1Huss>/Bbs2<tm1.1Huss> PMID:32620959
- Pcare (photoreceptor cilium actin regulator): Pcare<tm1Kpal>/Pcare<tm1Kpal> PMID:25616964
- Nmnat1 (nicotinamide nucleotide adenylyltransferase 1): Nmnat1<imh>/Nmnat1<imh> PMID:27207593; Nmnat1<tm1Ruch>/Nmnat1<tm1d(EUCOMM)Wtsi> PMID:29674119
- Tulp1 (TUB like protein 1): Tulp1<tm1Pjn>/Tulp1<tm1Pjn> PMID:10607826; Tulp1<tvrm124>/Tulp1<tvrm124> PMID:22183357
- Atp1b2 (ATPase, Na+/K+ transporting, beta 2 polypeptide): Atp1b2<tm1Msch>/Atp1b2<tm1Msch> PMID:7525597; Atp1b2<tm1(Atp1b1)Mtg>/Atp1b2<tm1(Atp1b1)Mtg> PMID:9801359
- Rpe65 (retinal pigment epithelium 65): Rpe65<tm1Tmr>/Rpe65<tm1Tmr> PMID:17933883; Rpe65<tm1Lrcb>/Rpe65<tm1Lrcb> PMID:17933883; Rpe65<450L>/Rpe65<450L> PMID:19494204
- Mef2d (myocyte enhancer factor 2D): Mef2d<tm1.2Tfur>/Mef2d<tm1.2Tfur> PMID:25757744
- Bbs1 (Bardet-Biedl syndrome 1): Bbs1<tm1Vcs>/Bbs1<tm1Vcs> PMID:18032602
- Cnga1 (cyclic nucleotide gated channel alpha 1): Cnga1<m1Mhda>/Cnga1<m1Mhda> PMID:36115851
- Clcn2 (chloride channel, voltage-sensitive 2): Clcn2<tm1Mlv>/Clcn2<tm1Mlv> PMID:11976342
- Gt(ROSA)26Sor (gene trap ROSA 26, Philippe Soriano): Gt(ROSA)26Sor<tm1(SRF/VP16)Antu>/Gt(ROSA)26Sor<tm1(SRF/VP16)Antu> PMID:21552476
- Ccr2 (C-C motif chemokine receptor 2): Ccr2<tm1Mae>/Ccr2<tm1Mae> PMID:14566334
- Rpgr (retinitis pigmentosa GTPase regulator): Rpgr<Rd9>/Y PMID:11853768
- Prom1 (prominin 1): Prom1<tm1Pec>/Prom1<tm1Pec> PMID:19228982; Prom1<tm1.1(DTA)Toko>/Prom1<tm1.1(DTA)Toko> PMID:25414197
- Atxn7 (ataxin 7): Atxn7<tm1Hzo>/Atxn7<tm1Hzo> PMID:22002997
- Bbs10 (Bardet-Biedl syndrome 10): Bbs10<tm1.2Vmar>/Bbs10<tm1.2Vmar> PMID:26273430
- Vldlr (very low density lipoprotein receptor): Vldlr<tm1Her>/Vldlr<tm1Her> PMID:18172119
- Irf3 (interferon regulatory factor 3): Irf3<tm1Ttg>/Irf3<tm1Ttg> PMID:31281243
- Nphp1 (nephronophthisis 1 (juvenile) homolog (human)): Nphp1<em1Lisu>/Nphp1<em1Lisu> PMID:34415307
- Ttll3 (tubulin tyrosine ligase-like family, member 3): Ttll3<tm1d(EUCOMM)Wtsi>/Ttll3<tm1d(EUCOMM)Wtsi> PMID:28104815
- Cacna1f (calcium channel, voltage-dependent, alpha 1F subunit): Cacna1f<tm1.1Sdie>/Y PMID:24466230; Cacna1f<tm1.1Sdie>/Cacna1f<tm1.1Sdie> PMID:24466230
- Ccl2 (C-C motif chemokine ligand 2): Ccl2<tm1Rol>/Ccl2<tm1Rol> PMID:14566334
- Fscn2 (fascin actin-bundling protein 2): Fscn2<em1Fhan>/Fscn2<em1Fhan> PMID:30082328
- Pde6b (phosphodiesterase 6B, cGMP, rod receptor, beta polypeptide): Pde6b<rd10>/Pde6b<rd10> PMID:17267005; Pde6b<rd1>/Pde6b<rd1> PMID:3005510
- Cep290 (centrosomal protein 290): Cep290<Gt(CC0582)Wtsi>/Cep290<Gt(CC0582)Wtsi> PMID:24946806
- Arl3 (ADP-ribosylation factor-like 3): Arl3<Gt(OST263303)Lex>/Arl3<Gt(OST263303)Lex> PMID:16565502
- Cx3cr1 (C-X3-C motif chemokine receptor 1): Cx3cr1<tm1Litt>/Cx3cr1<tm1Litt> PMID:29669747
- Irs2 (insulin receptor substrate 2): Irs2<tm1Mfw>/Irs2<tm1Mfw> PMID:15689562
- Tub (TUB bipartite transcription factor): Tub<tub>/Tub<tub> PMID:7479945
- Rs1 (retinoschisis (X-linked, juvenile) 1 (human)): Rs1<tm1Sie>/Y PMID:17652759
- Crx (cone-rod homeobox): Crx<tm1Clc>/Crx<tm1Clc> PMID:24516401; Crx<tvrm65>/Crx<tvrm65> PMID:21052544; Crx<tm1.1Smgc>/Crx<tm1.1Smgc> PMID:24516401; 2 more
- Alms1 (ALMS1, centrosome and basal body associated): Alms1<tvrm102>/Alms1<tvrm102> PMID:28859131
- Sdccag8 (serologically defined colon cancer antigen 8): Sdccag8<Gt(OST40418)Lex>/Sdccag8<Gt(OST40418)Lex> PMID:24722439
- Prph2 (peripherin 2): Prph2<Rd2>/Prph2<Rd2> PMID:11853768; Prph2<Rd2>/Prph2<Rd2> PMID:3005510; Prph2<Nmf193>/Prph2<Nmf193> PMID:18763016; 9 more
- Fam161a (family with sequence similarity 161, member A): Fam161a<Gt(462E7)Cmhd>/Fam161a<Gt(462E7)Cmhd> PMID:24833722
- Gngt1 (guanine nucleotide binding protein (G protein), gamma transducing activity polypeptide 1): Gngt1<tm1Ogk>/Gngt1<tm1Ogk> PMID:21632928
- Rbp4 (retinol binding protein 4, plasma): Rbp4<tm2Zhel>/Rbp4<tm2Zhel> PMID:26974396
- Reep6 (receptor accessory protein 6): Reep6<em1Ruch>/Reep6<em1Ruch> PMID:27889058
- Il6 (interleukin 6): Il6<tm1Kopf>/Il6<tm1Kopf> PMID:18378582
- Rdh13 (retinol dehydrogenase 13 (all-trans and 9-cis)): Rdh13<tm1Xuxn>/Rdh13<tm1Xuxn> PMID:22605914
- Epg5 (ectopic P-granules 5 autophagy tethering factor): Epg5<tm1Ygz>/Epg5<tm1Ygz> PMID:27715390
- Asic3 (acid-sensing ion channel 3): Asic3<tm1Pho>/Asic3<tm1Pho> PMID:19117938
- Hkdc1 (hexokinase domain containing 1): Hkdc1<em1Xjz>/Hkdc1<em1Xjz> PMID:30085091; Hkdc1<em2Xjz>/Hkdc1<em2Xjz> PMID:30085091; Hkdc1<em1Xjz>/Hkdc1<em2Xjz> PMID:30085091
- Mfsd2a (MFSD2 lysolipid transporter A, lysophospholipid): Mfsd2a<tm1Dls>/Mfsd2a<tm1Dls> PMID:27008858
- Ptpn6 (protein tyrosine phosphatase, non-receptor type 6): Ptpn6<me-v>/Ptpn6<me-v> PMID:16505059
